GO term: lamin filament
Species: Mus musculus
Database: Gene Ontology annotations
Description: Any of a group of intermediate-filament proteins that form the fibrous matrix on the inner surface of the nuclear envelope. They are classified as lamins A, B and C.
Identifier: GO:0005638
Synonyms: type V intermediate filament
Parent terms: is a intermediate filament; part of nuclear lamina
Aspect: cellular component
Evidence codes: IBA biological aspect of ancestor; IDA direct assay; IEA electronic annotation; ISO sequence orthology

Genes annotated directly (6):
- Lmna (lamin A): located in, IDA PMID:8032679; IEA
- Narf (nuclear prelamin A recognition factor): is active in, IBA | located in, IEA; ISO
- Eif6 (eukaryotic translation initiation factor 6): located in, IDA PMID:9374518
- Lmnb1 (lamin B1): located in, IDA PMID:8032679; IEA
- Lmntd2 (lamin tail domain containing 2): is active in, IBA
- Lmnb2 (lamin B2): located in, IDA PMID:8032679
